# negative regulation of myoblast fusion

Organism: Homo sapiens
Source: Gene Ontology annotations
Aspect: biological process
Evidence codes: IEA electronic annotation; ISS sequence or structural similarity; NAS non-traceable author statement

Any process that stops, prevents or reduces the frequency, rate or extent of myoblast fusion.

Genes annotated directly (47):
- RPL4 (ribosomal protein L4): involved in, NAS PMID:26684695
- RPL6 (ribosomal protein L6): involved in, NAS PMID:26684695
- RPL7 (ribosomal protein L7): involved in, NAS PMID:26684695
- RPL17 (ribosomal protein L17): involved in, NAS PMID:26684695
- RPL18 (ribosomal protein L18): involved in, NAS PMID:26684695
- RPL35A (ribosomal protein L35a): involved in, NAS PMID:26684695
- RPL39 (ribosomal protein L39): involved in, NAS PMID:26684695
- RPL13 (ribosomal protein L13): involved in, NAS PMID:26684695
- RPL38 (ribosomal protein L38): involved in, NAS PMID:26684695
- UBA52 (ubiquitin A-52 residue ribosomal protein fusion product 1): involved in, NAS PMID:26684695
- RPL14 (ribosomal protein L14): involved in, NAS PMID:26684695
- RPL37 (ribosomal protein L37): involved in, NAS PMID:26684695
- CFLAR (CASP8 and FADD like apoptosis regulator): involved in, ISS; IEA
- RPL35 (ribosomal protein L35): involved in, NAS PMID:26684695
- RPL18A (ribosomal protein L18a): involved in, NAS PMID:26684695
- RPL23 (ribosomal protein L23): involved in, NAS PMID:26684695
- RPLP0 (ribosomal protein lateral stalk subunit P0): involved in, NAS PMID:26684695
- RPL32 (ribosomal protein L32): involved in, NAS PMID:26684695
- RPL30 (ribosomal protein L30): involved in, NAS PMID:26684695
- RPLP1 (ribosomal protein lateral stalk subunit P1): involved in, NAS PMID:26684695
- TMEM182 (transmembrane protein 182): involved in, ISS; IEA
- RPL36 (ribosomal protein L36): involved in, NAS PMID:26684695
- RPL27 (ribosomal protein L27): involved in, NAS PMID:26684695
- RPL9 (ribosomal protein L9): involved in, NAS PMID:26684695
- RPL21 (ribosomal protein L21): involved in, NAS PMID:26684695
- RPL12 (ribosomal protein L12): involved in, NAS PMID:26684695
- RPL28 (ribosomal protein L28): involved in, NAS PMID:26684695
- RPL29 (ribosomal protein L29): involved in, NAS PMID:26684695
- RPL23A (ribosomal protein L23a): involved in, NAS PMID:26684695
- RPL7A (ribosomal protein L7a): involved in, NAS PMID:26684695
- RPL19 (ribosomal protein L19): involved in, NAS PMID:26684695
- RPL41 (ribosomal protein L41): involved in, NAS PMID:26684695
- RPL34 (ribosomal protein L34): involved in, NAS PMID:26684695
- RPL27A (ribosomal protein L27a): involved in, NAS PMID:26684695
- RPL10A (ribosomal protein L10a): involved in, NAS PMID:26684695
- RPL10 (ribosomal protein L10): involved in, NAS PMID:26684695
- RPL5 (ribosomal protein L5): involved in, NAS PMID:26684695
- RPL31 (ribosomal protein L31): involved in, NAS PMID:26684695
- RPL13A (ribosomal protein L13a): involved in, NAS PMID:26684695
- RPL15 (ribosomal protein L15): involved in, NAS PMID:26684695
- RPL37A (ribosomal protein L37a): involved in, NAS PMID:26684695
- RPL3L (ribosomal protein L3 like): involved in, NAS PMID:26684695
- RPL8 (ribosomal protein L8): involved in, NAS PMID:26684695
- RPL36A (ribosomal protein L36a): involved in, NAS PMID:26684695
- RPL11 (ribosomal protein L11): involved in, NAS PMID:26684695
- RPL24 (ribosomal protein L24): involved in, NAS PMID:26684695
- RPLP2 (ribosomal protein lateral stalk subunit P2): involved in, NAS PMID:26684695

Complexes and other annotated entities (1):
- 60S cytosolic large ribosomal subunit, striated muscle variant: involved in, NAS PMID:26684695

Identifier: GO:1901740
Synonyms: down regulation of myoblast fusion; down-regulation of myoblast fusion; downregulation of myoblast fusion
Parent terms: is a negative regulation of syncytium formation by plasma membrane fusion; is a regulation of myoblast fusion
Regulates: negatively regulates myoblast fusion
